# HP_NECK_FLEXOR_WEAKNESS

Organism: Homo sapiens
Source: MSigDB 2026.2.Hs, Human Phenotype Ontology

Neck flexor weakness. Weakness of the muscles involved in neck flexion (sternocleidomastoid, longus capitus, longus colli, and scalenus anterior). [https://orcid.org/0000-0002-0736-9199]

Members (45):
- ACTA1 (actin alpha 1, skeletal muscle)
- ALS2 (alsin Rho guanine nucleotide exchange factor ALS2)
- ATP13A2 (ATPase cation transporting 13A2)
- CAV3 (caveolin 3)
- CFL2 (cofilin 2)
- CHCHD10 (coiled-coil-helix-coiled-coil-helix domain containing 10)
- CNBP (CCHC-type zinc finger nucleic acid binding protein)
- COL6A2 (collagen type VI alpha 2 chain)
- COL6A3 (collagen type VI alpha 3 chain)
- DES (desmin)
- DYSF (dysferlin)
- ERLIN1 (ER lipid raft associated 1)
- FLNC (filamin C)
- FUS (FUS DNA/RNA binding protein)
- GNE (glucosamine (UDP-N-acetyl)-2-epimerase/N-acetylmannosamine kinase)
- GYG1 (glycogenin 1)
- HSPB8 (heat shock protein family B (small) member 8)
- JPH1 (junctophilin 1)
- KBTBD13 (kelch repeat and BTB domain containing 13)
- KLHL41 (kelch like family member 41)
- LAMA2 (laminin subunit alpha 2)
- LMOD3 (leiomodin 3)
- MEGF10 (multiple EGF like domains 10)
- MYH7 (myosin heavy chain 7)
- NEB (nebulin)
- PLIN4 (perilipin 4)
- POLG (DNA polymerase gamma, catalytic subunit)
- RNASEH1 (ribonuclease H1)
- RRM2B (ribonucleotide reductase regulatory TP53 inducible subunit M2B)
- SELENON (selenoprotein N)
- SGCG (sarcoglycan gamma)
- SIGMAR1 (sigma receptor chaperone 1)
- SORD (sorbitol dehydrogenase)
- SPG11 (SPG11 vesicle trafficking associated, spatacsin)
- SPTLC1 (serine palmitoyltransferase long chain base subunit 1)
- SPTLC2 (serine palmitoyltransferase long chain base subunit 2)
- SYNE1 (spectrin repeat containing nuclear envelope protein 1)
- TARDBP (TAR DNA binding protein)
- TNNT1 (troponin T1, slow skeletal type)
- TOP3A (DNA topoisomerase III alpha)
- TPM2 (tropomyosin 2)
- TRIM32 (tripartite motif containing 32)
- TRMT2B (tRNA methyltransferase 2B)
- TTN (titin)
- UBQLN2 (ubiquilin 2)

Exact source: HP:0003722
